ethylmalonic encephalopathy pathway
Rattus norvegicus, Rat Genome Database Pathway Ontology annotations

An autosomal recessive metabolic disorder affecting the brain and peripheral vessels and manifested in infancy. Genetic studies identify defects in the ETHE1 gene, a mitochondrial resident gene product, thus pointing to implications in many aspects of mitochondrial metabolism and homeostasis.

Identifier: PW:0002206
Synonyms: ethylmalonic encephalopathy disease pathway
Parent terms: is a inborn error of brain metabolic pathway
Evidence codes: ISO sequence orthology

Genes annotated directly: ISO from SMPDB (14):
- Hadhb (hydroxyacyl-CoA dehydrogenase trifunctional multienzyme complex subunit beta)
- Acat1 (acetyl-CoA acetyltransferase 1)
- Acads (acyl-CoA dehydrogenase short chain)
- Acsl1 (acyl-CoA synthetase long-chain family member 1)
- Acaa2 (acetyl-CoA acyltransferase 2)
- Hadha (hydroxyacyl-CoA dehydrogenase trifunctional multienzyme complex subunit alpha)
- Acadsb (acyl-CoA dehydrogenase, short/branched chain)
- Echs1 (enoyl-CoA hydratase, short chain 1)
- Cpt1a (carnitine palmitoyltransferase 1A)
- Cpt2 (carnitine palmitoyltransferase 2)
- Acadvl (acyl-CoA dehydrogenase, very long chain)
- Gcdh (glutaryl-CoA dehydrogenase)
- Acadl (acyl-CoA dehydrogenase, long chain)
- Acadm (acyl-CoA dehydrogenase medium chain)
